Organism: Sus scrofa
Source: Gene Ontology annotations
Aspect: biological process
Evidence codes: IEA electronic annotation; ISS sequence or structural similarity

Genes annotated directly (1):
- RHOA (ras homolog family member A): involved in, ISS; IEA

Genes annotated directly: involved in, IEA (4):
- GLI3 (GLI family zinc finger 3)
- IHH (Indian hedgehog signaling molecule)
- NKAP (NFKB activating protein)
- SHH (sonic hedgehog signaling molecule)

Further genes annotated to more specific terms (14):
- ANXA1 (annexin A1)
- AP3B1 (adaptor related protein complex 3 subunit beta 1)
- BRD2 (bromodomain containing 2)
- CBFB (core-binding factor subunit beta)
- EP300 (E1A binding protein p300)
- IL18 (interleukin 18)
- IL23A (interleukin 23 subunit alpha)
- KLHL25 (kelch like family member 25)
- MALT1 (MALT1 paracaspase)
- NFKBIZ (NFKB inhibitor zeta)
- RARA (retinoic acid receptor alpha)
- RUNX3 (RUNX family transcription factor 3)
- ZBTB16 (zinc finger and BTB domain containing 16)
- ZBTB7B (zinc finger and BTB domain containing 7B)

GO term: positive regulation of alpha-beta T cell differentiation
Any process that activates or increases the frequency, rate or extent of alpha-beta T cell differentiation.
Identifier: GO:0046638
Synonyms: positive regulation of alpha-beta T lymphocyte differentiation; positive regulation of alpha-beta T-cell differentiation; positive regulation of alpha-beta T-lymphocyte differentiation; up regulation of alpha-beta T cell differentiation; up-regulation of alpha-beta T cell differentiation; upregulation of alpha-beta T cell differentiation
Parent terms: is a positive regulation of T cell differentiation; is a positive regulation of alpha-beta T cell activation; is a regulation of alpha-beta T cell differentiation
Regulates: positively regulates alpha-beta T cell differentiation
Child terms with annotated genes: positive regulation of CD4-positive, alpha-beta T cell differentiation (11); positive regulation of CD8-positive, alpha-beta T cell differentiation (2); positive regulation of NK T cell differentiation (1)
